Organism: Homo sapiens
Source: miEAA, miRTarBase mature

microRNAs (7):
- hsa-miR-603
- hsa-miR-3133
- hsa-let-7e-5p
- hsa-miR-16-5p
- hsa-miR-605-5p
- hsa-miR-124-3p
- hsa-miR-8485

microRNA set: GTPBP8
